Transcription factor: FOXN4 (forkhead box N4)
Species: Homo sapiens
Database: ChEA3 tissue library, prostate
Content: genes co-expressed with the factor in samples of this tissue

Co-expressed genes (300):
SAA4, HPX, BPIFA4P, APOC3, FABP1, SERPINA6, APOA2, APOC4-APOC2, LRRC10B, F7, CREB3L3, CFHR2, CPB2, TM4SF4, FOXJ1, APCS, ACTL6B, AC087163.2, APOH, RP4-799G3.2, SLC26A7, FABP7, TEX22, FAM186B, RP4-608O15.3,
PCK2, PGGHG, VTN, RP11-266L9.3, RP11-647O20.1, NXPH4, PTGDR, RP11-75L1.2, CLEC18B, TF, RP11-16E18.1, CD300C, HP, PPP1R1A, RP11-266L9.6, PRH2, RP4-816N1.8, HNRNPA1P45, ZMYND19P1, LBP, SCRT2, RP11-295B17.6, RP11-545M17.2, KRT17P8, TFAP2B,
F9, APOA5, RBP5, RP11-192M23.1, CDH17, RP11-1094M14.8, ARF1P2, RP11-17E4.1, URAHP, MOGAT2, SDS, HMGB3P4, FLT3, MYF6, RAB26, RP11-703I16.2, AFM, LRRC74A, CRP, CD300LB, AHSG, TMEM63C, ALDOB, RP11-753B7.2, ABCC8,
RP11-120K18.3, RP11-330L19.2, CD300A, TRAJ38, RBP4, TRAJ30, PROZ, RP11-708L7.7, HOXC6, TMEM179, C9, HILPDA, RP11-411G7.2, RP11-123C21.1, SI, HTR1DP1, PLET1, SERPINA11, MRPS21P7, SCGB1D1, RP11-295D4.7, SRMP2, KNG1, CACNA2D4, RP11-57A19.6,
ITIH1, HNRNPA3P11, SCRT1, RP4-631H13.5, FGG, PRODH2, KNOP1P2, ASB9P1, GOLGA8IP, RP11-667M19.9, ST18, DDI1, IGBP1P1, RP11-452D12.1, BTG1P1, RP11-340C20.3, TTLL13, DHRS4L1, CCDC78, DPRXP3, GOLGA8Q, RPL7AP2, TVP23CP2, FGB, ORM2,
RP11-793H13.12, ITIH2, OPTC, C8A, HTR7P1, ADAMTS7P1, GAS2L2, KDM4E, KARS1P2, SLC25A47, PRAP1, CBS, TRAJ45, FGL1, UBL5P4, RP11-71C5.2, RPS20P33, RP11-428I12.1, OTC, ASPHD1, ASGR2, CLECL1, GC, RP11-407N8.4, HMGB1P14,
MLST8, RP11-555K2.2, RUNDC3A, MTCO3P24, UBA52P8, LRRC46, IGHV3-22, SERPINC1, DTX1, RP11-110I1.5, SLC35G6, GLYR1, RP11-242D8.3, CFHR5, CYP3A4, CPLX2, RP11-49G2.4, RPS26P52, PCNPP1, TTLL6, RP11-690G19.4, INHBC, F2, ACRBP, FGA,
HSPA8P13, MED28P6, DGAT2, FBXL9P, NME1P1, FGF21, C3P1, RP11-573M3.3, RPL21P5, TRAJ40, CBLN3, CYCSP38, GPR158, GS1-388B5.6, TEKT5, SERPINA1, NPRL3, SNAP25, KRTAP5-1, ZNF213, RP11-408I18.9, ATP5PBP5, GZMH, RP5-1163L11.2, TPD52,
AP000925.2, OR56B1, RDH12, KCNH4, DECR2, SERPINA4, CFHR1, SOX8, TPT1P12, SCGB1D2, PROC, SCGB1C1, PPP1R26P1, STAC2, ELOA2, EARS2, GPR84, RPL17P40, OR5BJ1P, ADGRG2, SDR42E2, PRKXP1, RP11-798G7.4, CYP2C8, RP11-173A8.2,
ADGRG5, RNF187, RP11-114F3.5, AC005730.2, RPS20P31, CLYBL, CLEC12A, AMBP, HAL, RP11-611O2.6, DYDC2, FOXO3B, AC002400.1, BANF1P1, RP11-177N22.2, CLBA1, ITIH3, NPM1P30, MARK3P1, ENPP7P5, CIAPIN1P, TRAJ32, RP11-463M16.5, AC133551.1, KYNUP3,
DNAAF8, CCDC74B, CTAGE3P, ZNF415P1, TBC1D3P5, ECH1, GOLGA8K, C4BPA, SCML2P2, RTN4RL2, OR10D1P, FLYWCH2, RP11-2A1.1, RPL27P12, BAAT, PLG, CD163L1, POM121L13P, PHB1P13, IQSEC3P1, SMTNL1, PDIA2, MTND6P33, TRAJ27, AC006449.1,
AC006449.2, SIX6, TBCD, OR51A9P, LONP1, GRAPL, CFAP46, TRAV12-3, REREP1Y, TAT, CNTFR, SH3GL1P2, TLE6, RP11-536C10.1, GAPDHP61, RP11-356I18.1, RBM17P4, MTND5P33, SNRPGP18, MAT1A, SYNE4, TECTA, AR, NANOGNB, ANGPTL8
